# CSL-Notch-Mastermind transcription factor complex

Organism: Canis lupus familiaris
Source: Gene Ontology annotations
Aspect: cellular component
Evidence codes: IEA electronic annotation

A DNA-binding transcription factor complex consisting of CSL and mastermind proteins in complex with the cleaved, intracellular domain of Notch. It is required for both repression and activation of Notch target genes.

Genes annotated directly (2):
- MAML1 (mastermind like transcriptional coactivator 1): part of, IEA
- NOTCH1 (notch receptor 1): part of, IEA

Identifier: GO:1990433
Synonyms: CSL-NotchIC-MASTERMIND complex
Parent terms: is a RNA polymerase II transcription regulator complex
